# nucleosome disassembly

Organism: Dictyostelium discoideum
Source: Gene Ontology annotations
Aspect: biological process
Evidence codes: IBA biological aspect of ancestor

The controlled breakdown of nucleosomes, the beadlike structural units of eukaryotic chromatin composed of histones and DNA.

Genes annotated directly (1):
- DDB_G0281521 (AAA ATPase domain-containing protein): involved in, IBA

Identifier: GO:0006337
Parent terms: is a protein-DNA complex disassembly; is a nucleosome organization
